Paraglaciecola sp. T6c: curated Gene Ontology annotations
Source: UniProt-GOA
Evidence codes: EXP inferred from experiment; ISS sequence or structural similarity

D-arabinonolactonase activity (molecular function, GO:0047815)
- Patl_0798 (L-fucono-1,5-lactonase): enables, EXP PMID:23214453

glycerol kinase activity (molecular function, GO:0004370)
- glpK (Glycerol kinase): enables, ISS

homoserine O-succinyltransferase activity (molecular function, GO:0008899)
- metAS (Homoserine O-succinyltransferase): enables, EXP PMID:28581482

transaldolase activity (molecular function, GO:0004801)
- tal (Transaldolase): enables, ISS

glycerol metabolic process (biological process, GO:0006071)
- glpK: involved in, ISS
